# xiphoid process foramen

Organism: Mus musculus
Source: Mouse Genome Informatics, Mammalian Phenotype annotations of single-gene genotypes

the appearance of a hole or holes in the caudal tip of the sternum

Genes whose perturbation gives this phenotype (5):
- Zbtb16 (zinc finger and BTB domain containing 16): Zbtb16<tm1Ppp>/Zbtb16<tm1Ppp> PMID:10835630
- Crebbp (CREB binding protein): Crebbp<tm1Sis>/Crebbp<+> PMID:9294190
- Bmp7 (bone morphogenetic protein 7): Bmp7<Tg(BCL2)114Cro>/Bmp7<Tg(BCL2)114Cro> PMID:9013703
- Gsk3b (glycogen synthase kinase 3 beta): Gsk3b<tm1Grc>/Gsk3b<tm1Grc> PMID:17293880; Gsk3b<tm1Grc>/Gsk3b<tm1Jrw> PMID:17293880; Gsk3b<tm1Jrw>/Gsk3b<tm1Jrw> PMID:17293880
- Hoxc4 (homeobox C4): Hoxc4<tm1Hsu>/Hoxc4<+> PMID:8626021; Hoxc4<tm1Hsu>/Hoxc4<tm1Hsu> PMID:8626021

Identifier: MP:0004679
Parent terms: is a abnormal xiphoid process morphology
